A28 aspartic endopeptidases (A28P)
Drosophila melanogaster, FlyBase gene groups

Identifier: FBgg0001405
Parent terms: subgroup of Aspartic peptidases (APEPT)

Members (1):
- rngo (rings lost)
